microRNA set: GO0032129 histone deacetylase activity h3 k9 specific
Species: Mus musculus
Database: miEAA, miRWalk GO mature

microRNAs (14):
- mmu-mir-10a
- mmu-miR-10a-5p
- mmu-miR-133a-3p
- mmu-miR-140-5p
- mmu-miR-17-5p
- mmu-miR-1a-3p
- mmu-miR-206-3p
- mmu-miR-29b-3p
- mmu-miR-301b-3p
- mmu-miR-324-3p
- mmu-miR-340-5p
- mmu-miR-362-5p
- mmu-miR-758-3p
- mmu-miR-9-5p
